Organism: Homo sapiens
Source: DISEASES (Jensen lab), knowledge channel; confidence from 1 to 5

Genes annotated directly: confidence 5, MedlinePlus (26):
- CDKAL1 (CDKAL1 threonylcarbamoyladenosine tRNA methylthiotransferase)
- ADAMTS13 (ADAM metallopeptidase with thrombospondin type 1 motif 13)
- F10 (coagulation factor X)
- FGA (fibrinogen alpha chain)
- IGF2BP2 (insulin like growth factor 2 mRNA binding protein 2)
- F7 (coagulation factor VII)
- MTNR1B (melatonin receptor 1B)
- KCNJ11 (potassium inwardly rectifying channel subfamily J member 11)
- KAT6B (lysine acetyltransferase 6B)
- KCNQ1 (potassium voltage-gated channel subfamily Q member 1)
- IRS1 (insulin receptor substrate 1)
- VWF (von Willebrand factor)
- TCF7L2 (transcription factor 7 like 2)
- ITGA2B (integrin subunit alpha 2b)
- NBEAL2 (neurobeachin like 2)
- GP6 (glycoprotein VI platelet)
- F13B (coagulation factor XIII B chain)
- ITGB3 (integrin subunit beta 3)
- F11 (coagulation factor XI)
- FGG (fibrinogen gamma chain)
- GCK (glucokinase)
- F13A1 (coagulation factor XIII A chain)
- SERPINC1 (serpin family C member 1)
- MYH9 (myosin heavy chain 9)
- FGB (fibrinogen beta chain)
- STIM1 (stromal interaction molecule 1)

Genes annotated directly: confidence 4, UniProtKB-KW (4):
- F9 (coagulation factor IX)
- HRG (histidine rich glycoprotein)
- PLG (plasminogen)
- THBD (thrombomodulin)

Genes annotated directly: confidence 5, MedlinePlus | confidence 4, UniProtKB-KW (7):
F2 F5 GP1BA GP1BB GP9 PROC PROS1

Term: ICD10:O
